Organism: Mus musculus
Source: miEAA, GO Annotations indirect mature

microRNAs (27):
mmu-miR-142a-3p, mmu-miR-150-5p, mmu-miR-155-5p, mmu-miR-15a-5p, mmu-miR-17-5p, mmu-miR-181a-5p, mmu-miR-188-3p, mmu-miR-1894-5p, mmu-miR-1912-3p, mmu-miR-19b-3p, mmu-miR-26a-5p, mmu-miR-27b-3p, mmu-miR-3057-3p, mmu-miR-324-3p, mmu-miR-343, mmu-miR-3473c, mmu-miR-425-5p, mmu-miR-466g, mmu-miR-466h-5p, mmu-miR-466j, mmu-miR-466m-5p, mmu-miR-466n-5p, mmu-miR-5110, mmu-miR-5127, mmu-miR-532-3p,
mmu-miR-669m-5p, mmu-miR-9-5p

microRNA set: positive regulation of circadian rhythm (GO:0042753)
